Organism: Homo sapiens
Source: Gene Ontology annotations (part 1 of 3)
Aspect: biological process
Evidence codes: EXP inferred from experiment; IBA biological aspect of ancestor; IC inferred by curator; IDA direct assay; IEA electronic annotation; IGI genetic interaction; IMP mutant phenotype; IPI physical interaction; ISS sequence or structural similarity; NAS non-traceable author statement; TAS traceable author statement

Genes annotated directly (816):
- ABHD14B: involved in, IDA PMID:14672934; IBA
- ABL1: involved in, TAS PMID:15865930
- ACTN4: involved in, IMP PMID:22351778
- ACTR2: involved in, IDA PMID:17220302
- ACTR3: involved in, IDA PMID:17220302
- ACVR1: involved in, IMP (occurs in liver; has input HAMP) PMID:18326817; IDA PMID:19506109; ISS (occurs in superior endocardial cushion; has input UniProtKB:P13297; occurs in superior endocardial cushion; has input UniProtKB:Q02085); IEA
- ACVR2A: involved in, IMP (occurs in liver; part of cellular response to BMP stimulus; has input HAMP; occurs in liver; part of activin receptor signaling pathway) PMID:18326817
- ACVRL1: involved in, IDA (has input ID1; has input ID2; has input BMPR2; has input ENG; has input TGFBR1) PMID:19366699; ISS (has input EFNB2; occurs in blood vasculature); IEA
- ADCYAP1: involved in, IDA PMID:23800469
- ADIRF: involved in, IDA PMID:23239344
- AGO1: involved in, IMP (has input IL2) PMID:25336585
- AGO2: involved in, IMP (has input IL2) PMID:25336585
- AHR: involved in, IDA PMID:32818467; IDA PMID:34521881
- AIRE: involved in, IMP PMID:11274163; IBA; IEA
- AKAP8L: involved in, IDA PMID:11884601
- AKNA: involved in, IDA (has input CD40) PMID:11268217
- AKT1 (AKT serine/threonine kinase 1): involved in, IDA (has input PTEN) PMID:19057511
- ALX1: involved in, IDA PMID:9753625; IBA
- APBB1: involved in, TAS PMID:12153398
- APBB2: involved in, IDA PMID:14527950
- APEX1: involved in, IDA PMID:18809583
- APP: involved in, IGI with ComplexPortal:CPX-1134 (part of cellular response to amyloid-beta; has input FCGR2B) PMID:23921129
- AR: involved in, IDA PMID:12799378; IDA PMID:15572661; IDA (has input MAOA) PMID:16728402; IDA (part of androgen receptor signaling pathway) PMID:17277772; 7 more
- ARF4: involved in, IDA PMID:12446727
- ARHGEF2: involved in, IDA PMID:21887730
- ARNT: involved in, IDA PMID:34521881; IDA PMID:7539918; IDA (part of cellular response to oxidative stress) PMID:8089148
- ARNT2 (aryl hydrocarbon receptor nuclear translocator 2): involved in, IDA PMID:24465693
- ARRB1: involved in, IMP PMID:16325578
- ARX: involved in, IDA (has input KDM5C) PMID:31691806; IGI with PHF8 (has input KDM5C) PMID:31691806; IEA
- ASCL1: involved in, IDA PMID:10903890; IBA
- ASXL2: involved in, IDA PMID:21047783; IBA
- ATF1: involved in, IDA (has input NCBI_Gene:24797) PMID:1655749; IDA PMID:1655749; IEA
- ATF2: involved in, IDA (has input CCND3) PMID:16300731; IDA PMID:17267404; IDA PMID:18671972; IEA
- ATF3: involved in, NAS PMID:1406655; IDA (has input CCND3) PMID:16300731; IDA (has input TNFRSF10B; part of positive regulation of TRAIL-activated apoptotic signaling pathway; part of response to endoplasmic reticulum stress) PMID:24939851; IEA; 1 more
- ATF4: involved in, IDA PMID:11478948; IDA PMID:11960987; IDA (has input HSPA5; part of response to endoplasmic reticulum stress) PMID:12871976; TAS (has input DDIT3) PMID:14685163; 12 more
- ATF5: involved in, IDA (has input CCND3) PMID:16300731
- ATF6: involved in, IDA (has input HSPA5; part of response to endoplasmic reticulum stress) PMID:11163209; IDA (has input HSPA5; part of response to endoplasmic reticulum stress) PMID:11256944; IDA (has input HSPA5) PMID:14973138; IDA (part of response to endoplasmic reticulum stress) PMID:16469704; 1 more
- ATF6B (activating transcription factor 6 beta): involved in, IDA (has input HSPA5; part of response to endoplasmic reticulum stress) PMID:11256944; IDA (has input HSPA5) PMID:14973138; TAS (part of response to endoplasmic reticulum stress) PMID:22013210
- ATF7: involved in, IDA PMID:17264123
- ATM: involved in, ISS (has input ZFHX3; part of cellular response to retinoic acid; has input PDGFRB; has input ITGA8; has input COL3A1); IEA
- ATMIN: involved in, IEA; ISS
- ATOH7: involved in, IMP PMID:31696227; IBA
- ATRX: involved in, IMP PMID:22391447; IEA
- AUTS2: acts upstream of or within, IDA PMID:25519132
- BARX2: involved in, IMP (has input FGF12) PMID:14744868
- BAZ1B: involved in, NAS PMID:26044184
- BCAS3: involved in, IDA PMID:17505058
- BCL11B (BCL11 transcription factor B): acts upstream of or within, IMP PMID:16809611 | involved in, IBA
- BCL2L12: involved in, IDA PMID:22262180
- BCL9L: involved in, IMP PMID:19328798; IBA
- BEX1: involved in, IDA PMID:16314316
- BMAL1: involved in, IDA PMID:20093779
- BMAL2: involved in, IDA PMID:15147242
- BMP2: acts upstream of or within, IDA PMID:9187146 | involved in, IDA PMID:16433617; IDA (has input UniProtKB:Q9EQ21; occurs in liver; part of cellular response to BMP stimulus) PMID:16604073; IGI with HJV (has input HAMP; occurs in liver; part of cellular response to BMP stimulus) PMID:18326817; IDA PMID:19736317; 2 more
- BMP4: acts upstream of or within, IDA PMID:9187146 | involved in, IDA (has input SPP1; has input ALPL; has input RUNX2; has input BMP2) PMID:15516325; IGI with HJV (has input HAMP; occurs in liver; part of cellular response to BMP stimulus) PMID:18326817; ISS (has input PITX2; occurs in outflow tract myocardium; has input SEMA3C; occurs in outflow tract myocardium; has input HAND2)
- BMP5: involved in, IDA (has input RUNX2; has input SPP1; has input BMP2) PMID:15516325
- BMP6: involved in, NAS (has input SPP1; has input BMP2; has input ALPL; has input TNFRSF11B) PMID:15516325; IDA PMID:16527843; IGI with HJV (has input HAMP; occurs in liver; part of cellular response to BMP stimulus) PMID:18326817; ISS (occurs in liver; has input HAMP; occurs in liver; has input ID1; occurs in liver); 1 more
- BMPR1A: involved in, IMP (occurs in liver; has input HAMP; part of cellular response to BMP stimulus; occurs in liver) PMID:18326817; ISS (occurs in atrioventricular valve; has input UniProtKB:Q62009); IEA; ISS (has input MMP2; occurs in artery smooth muscle tissue; occurs in pulmonary artery; has input MMP9; occurs in pulmonary artery) PMID:18667463
- BMPR1B: involved in, IMP (occurs in liver; part of cellular response to BMP stimulus; has input HAMP) PMID:18326817; IEA
- BMPR2: involved in, IMP PMID:12045205; IMP (has input HAMP; part of cellular response to BMP stimulus) PMID:18326817; ISS (has input POSTN; occurs in conotruncal ridge); IEA
- BPTF: involved in, IMP PMID:14609955; IEA
- BRCA1: involved in, IDA PMID:16331276; IMP (causally upstream of negative regulation of gene expression via chromosomal CpG island methylation; has input DNMT1) PMID:20820192; IEA
- BRD3: involved in, IDA (part of endodermal cell differentiation) PMID:32895492
- BRD4: involved in, IDA PMID:23086925; IDA PMID:23317504; IDA PMID:24360279
- BRD8: involved in, IDA (part of cellular response to thyroid hormone stimulus) PMID:9368056; IEA
- CAMK1: involved in, IMP (has input ERVW-1; has input HDAC5) PMID:23867755
- CAMTA2 (calmodulin binding transcription activator 2): acts upstream of or within, IGI with NKX2-5 PMID:16678093 | involved in, IEA
- CAPRIN2: involved in, IDA PMID:18762581
- CASC11: involved in, IMP (has input MYC) PMID:31361039
- CASZ1 (castor zinc finger 1): involved in, IDA PMID:27693370; IBA
- CCDC62: involved in, IPI with ESR1 (occurs in prostate stromal cell; has input CXCL12) PMID:18563714; IDA PMID:19126643
- CCN1: involved in, IDA PMID:20675382
- CCNC: involved in, IDA PMID:15009212; IBA
- CCNT1 (cyclin T1): involved in, IDA PMID:15563843; IBA
- CCNT2: involved in, IDA PMID:15563843; IBA
- CD200 (CD200 molecule): acts upstream of, IDA (occurs in macrophage; part of cellular response to lipopolysaccharide; occurs in macrophage; part of cellular response to type II interferon) PMID:26670206
- CD40: involved in, IGI with IL4 (has input AICDA; occurs in B cell; part of positive regulation of interleukin-4-mediated signaling pathway) PMID:12574355; IMP (part of CD40 signaling pathway) PMID:21410936
- CD81: involved in, IGI with TFR2 (occurs in liver; has input HAMP) PMID:25635054
- CDC5L: involved in, IDA PMID:11082045
- CDC73: involved in, IDA PMID:16307923
- CDH13: involved in, IMP PMID:16099944
- CDK12: involved in, IMP PMID:20952539
- CDK13: involved in, IDA PMID:20952539
- CDK7: involved in, IDA PMID:9852112
- CDK8 (cyclin dependent kinase 8): involved in, IDA PMID:15009212
- CDK9: involved in, IDA PMID:28539972; IDA PMID:29335245
- CDKN2A: involved in, IDA PMID:17569660
- CDX1: involved in, IDA (has input ALPI) PMID:15774940; IMP PMID:24623306
- CDX4: involved in, IDA (has input CDX4) PMID:21471217; IMP (has input CDX4) PMID:21471217
- CEBPA (CCAAT enhancer binding protein alpha): acts upstream of or within, IDA PMID:7959007 | involved in, IDA PMID:11242107; IDA PMID:12695546; IMP (occurs in liver; has input HAMP) PMID:16946298; IDA (has input SPI1; part of response to hypoxia; occurs in blood vessel endothelial cell) PMID:20972335; 3 more
- CEBPB: acts upstream of or within, IDA PMID:7959007 | involved in, EXP PMID:11792321; IDA (has input TRIB3; part of response to endoplasmic reticulum stress) PMID:15775988; IEA
- CEBPE: involved in, IDA (has input CSF3R) PMID:10233885
- CEBPG: involved in, IDA PMID:15833715
- CEBPZ: involved in, IDA PMID:11306579; IDA (has input HSPA4) PMID:2247079
- CETN2: involved in, NAS PMID:22307388
- CETN3 (centrin 3): involved in, NAS PMID:22307388
- CGA: involved in, NAS (has input NOTCH1) PMID:20613903
- CHCHD2: involved in, IDA PMID:23303788; IBA
- CHD6: involved in, IMP PMID:16314513
- CHD8: involved in, IMP PMID:17938208; IMP PMID:25294932
- CHP2: involved in, IDA PMID:18815128
- CHUK: involved in, IDA PMID:23091055; IBA
- CIITA: involved in, IDA (part of positive regulation of MHC class II biosynthetic process) PMID:19041327; IDA PMID:20639463; IDA PMID:32855215; IMP PMID:9171108; 2 more
- CITED1 (Cbp/p300 interacting transactivator with ED-rich tail 1): involved in, IDA PMID:21172805
- CITED2: involved in, IDA PMID:22735262; ISS; IEA
- CKAP2: acts upstream of or within, IGI with TP53 PMID:16061649
- COPS5: involved in, IDA PMID:16410250
- COQ7: involved in, IMP (has input GLS2) PMID:25961505
- CREB1: acts upstream of or within, IDA PMID:8798441 | involved in, IDA (part of cAMP/PKA signal transduction) PMID:11522779; IDA (has input NCBI_Gene:24797) PMID:1655749; IDA PMID:1655749; IDA PMID:19861239; 2 more
- CREB3: involved in, IDA PMID:15845366; IDA (has input HERPUD1) PMID:16940180; IDA (has input HERPUD1; part of endoplasmic reticulum unfolded protein response) PMID:16940180; IDA PMID:16940180; 4 more
- CREB3L1: involved in, ISS (has input HSPA5; part of response to endoplasmic reticulum stress)
- CREB3L3: involved in, IMP PMID:11353085; IDA (part of response to endoplasmic reticulum stress) PMID:16469704
- CREB3L4: involved in, IDA (has input HSPA5) PMID:16236796
- CREBBP: involved in, IDA PMID:12169688; IDA PMID:12435739; IBA; IEA
- CREBRF: involved in, IDA (has input HERPUD1) PMID:16940180
- CREBZF (CREB/ATF bZIP transcription factor): involved in, IDA PMID:16343488
- CRLF3: involved in, IDA PMID:19427400
- CRTC1: involved in, IDA PMID:14536081; IBA
- CRX: involved in, IDA (has input NCBI_Gene:20215) PMID:10625658; ISS (occurs in retina); IEA
- CSF3: involved in, IDA PMID:23001182
- CSRNP1: involved in, IEA; ISS PMID:17726538
- CSRNP2: involved in, IEA; ISS PMID:17726538
- CSRNP3: involved in, IEA; ISS PMID:17726538
- CSRP3: acts upstream of or within, IGI with UniProtKB:P10085 PMID:9234731; IGI with UniProtKB:P19335 PMID:9234731
- CTBP2: acts upstream of or within, IMP PMID:23775127
- CTCF: involved in, IDA (part of chromatin looping) PMID:24662484
- CTCFL: involved in, IDA (has input CTAG1B) PMID:16140944
- CTNNB1: involved in, IDA PMID:11751639; IDA PMID:12651860; IDA PMID:14660579; IMP PMID:15592430; 7 more
- CTR9: involved in, IDA PMID:16307923
- CX3CL1: involved in, ISS (part of autocrine signaling; occurs in aortic smooth muscle cell; has input CX3CL1; part of autocrine signaling; occurs in aortic smooth muscle cell)
- CXCL10: involved in, TAS PMID:12782716
- CXCR3: involved in, IDA PMID:12782716
- DAB2: involved in, IMP PMID:12805222
- DAB2IP: involved in, IDA PMID:15310755; IDA PMID:17389591
- DBP: involved in, IDA PMID:10073576; IDA PMID:20093779; IBA; IEA
- DCAF6 (DDB1 and CUL4 associated factor 6): acts upstream of or within, IGI with AR PMID:15784617 | involved in, IBA
- DCN: acts upstream of or within, IGI with UniProtKB:Q3URU2 PMID:23798385
- DDIT3: involved in, IDA (has input TNFRSF10B; causally upstream of intrinsic apoptotic signaling pathway in response to endoplasmic reticulum stress; part of response to endoplasmic reticulum stress) PMID:15322075; IGI with CEBPB (has input TRIB3; part of response to endoplasmic reticulum stress) PMID:15775988; IDA PMID:22065586; IMP PMID:22065586; 4 more
- DDRGK1 (DDRGK domain containing 1): involved in, IMP (has input MMP9) PMID:23675531; IMP (has input CCND1) PMID:23675531
- DDX17: involved in, IDA PMID:17226766
- DDX21: involved in, NAS PMID:26044184
- DDX3X: involved in, IDA PMID:16818630; IMP PMID:18583960; IDA PMID:18636090; IDA PMID:28128295; 1 more
- DEK (DEK proto-oncogene): involved in, NAS PMID:26044184
- DHX9: involved in, IMP PMID:11038348; IMP PMID:11416126; IMP PMID:21957149; IMP PMID:9323138; 1 more
- DLX1: involved in, IMP PMID:14671321; ISS; IEA
- DOT1L: acts upstream of or within, IDA PMID:15851025 | involved in, IMP (has input IRF1) PMID:22002246
- DUX1: involved in, IDA PMID:9736770
- DUX4: involved in, IDA PMID:17984056; IDA (has input NCBI_Gene:18740) PMID:17984056; IDA PMID:24589735; IDA PMID:30315230
- DUX4L9: involved in, IDA PMID:17984056
- DVL1: involved in, IDA PMID:12805222; IDA PMID:17593335; IEA
- DVL2: involved in, IDA PMID:12805222; IDA PMID:17593335; IEA
- DVL3: involved in, IDA PMID:12805222; IEA
- E2F1: involved in, IMP PMID:20040599; IMP PMID:20224733; IDA PMID:28992046
- E2F2: involved in, IDA PMID:7739537
- E2F3: involved in, IDA PMID:7739537
- E2F4: involved in, IDA PMID:11418595; ISS
- E2F7: involved in, IMP PMID:22903062
- E2F8: involved in, IMP PMID:22903062
- E4F1: involved in, IDA PMID:9121437; IEA
- EAF2: involved in, IDA PMID:16114057
- EBF4: involved in, IDA PMID:35939714; IEA
- ECD: involved in, IDA PMID:19919181
- EDN1: involved in, IDA (occurs in cardiac muscle cell; occurs in neonate stage; has input NPPB; occurs in cardiac muscle cell; occurs in neonate stage) PMID:24117217; IEA
- EEF1D: involved in, IDA (has input HSPA6; has input HMOX1; has input DNAJB1; has input CRYAB) PMID:21597468
- EGFR: involved in, IDA PMID:20551055
- EGR1: involved in, IGI with NFATC1 (has input MMP14) PMID:14979875; IGI with SP1 (has input MMP14) PMID:14979875; IMP (has input MMP14) PMID:14979875; IDA PMID:19057511; 3 more
- EGR2: involved in, IDA PMID:12687019; IDA PMID:17717711; ISS
- EGR4: involved in, IDA (has input TNF) PMID:12560487
- EHF: involved in, IDA PMID:10644770; IDA (has input TNFRSF10B) PMID:17027647
- EIF5A (eukaryotic translation initiation factor 5A): involved in, IMP (has input TP53) PMID:15371445
- ELF1: involved in, IDA PMID:14970218; IDA PMID:19674970; IDA (has input LYN) PMID:8756667; IEA
- ELF3: involved in, IDA PMID:9234700; IEA
- ELF4 (E74 like ETS transcription factor 4): involved in, IDA PMID:14625302; IDA (has input CXCL8) PMID:14625302; IDA PMID:14970218; IDA PMID:8895518; 2 more
- ELK1: involved in, IDA (has input PSEN1) PMID:12750007; IDA PMID:14970218; IMP PMID:22065586
- ELK3: involved in, IDA (has input NCBI_Gene:12469) PMID:12788937
- ELK4: involved in, IMP (has input INSIG2) PMID:20145255
- ELL3: involved in, IDA PMID:10882741; IEA
- EN2: involved in, ISS PMID:12642491
- ENG (endoglin): involved in, IDA PMID:18974388; ISS (occurs in heart; has input UniProtKB:P21274); ISS (occurs in endocardial cushion; has input UniProtKB:Q02085); IEA
- ENY2: involved in, NAS PMID:22307388
- EOMES: acts upstream of or within, IDA PMID:20713518 | involved in, IEA
- EP300: involved in, IDA PMID:12435739; IDA PMID:12586840; IDA PMID:15653507; IDA PMID:16285960; 9 more
- EPAS1 (endothelial PAS domain protein 1): involved in, IDA PMID:11573933
- EPC1: acts upstream of or within, IDA PMID:10976108 | involved in, NAS PMID:14966270
- EPCAM: involved in, IDA (has input MYC; has input CCNA2; has input CCNE1) PMID:15195135; IDA (has input FABP5) PMID:15922867
- ERCC6 (ERCC excision repair 6, chromatin remodeling factor): involved in, NAS PMID:26044184
- ERG: involved in, IDA (has input CDH5) PMID:18195090; IMP (has input CDH5) PMID:18195090; IMP (has input CLDN5) PMID:22235125; IDA (has input WNT1; has input WNT3A) PMID:23913826
- ESR1: acts upstream of or within, IDA PMID:11544182 | involved in, IDA PMID:11265755; IDA (has input OXT) PMID:12047722; IDA (has input CRHBP; has input UniProtKB:P24388) PMID:15345745; IDA (has input RARA; part of cellular response to estradiol stimulus) PMID:15831516; 2 more
- ESR2: involved in, IDA PMID:24033289
- ETS1: involved in, IDA PMID:11909962; IDA (has input TNC) PMID:15001984; IDA PMID:15247905
- ETS2: involved in, IDA PMID:11909962; IEA
- ETV1: involved in, IDA (has input PSEN1) PMID:12750007
- ETV4: involved in, IDA (has input PTGS2) PMID:24983502
- ETV5: involved in, IMP (has input ICAM1) PMID:15857832
- F2RL1: involved in, IDA PMID:16410250
- FADD: involved in, IDA PMID:16127453
- FGF1: involved in, IDA PMID:19229075
- FGF2: involved in, IDA (occurs in endothelial cell of umbilical vein) PMID:18059339
- FHOD1: involved in, IDA PMID:15095401; IMP PMID:16361249
- FIZ1: involved in, ISS (occurs in retina)
- FOS: involved in, IDA PMID:10508860; IGI with UniProtKB:P35639 PMID:10523647; IMP PMID:10704222
- FOSL2: involved in, IDA (has input FOSL1) PMID:13679379
- FOXA1 (forkhead box A1): involved in, IMP PMID:16087863; IDA PMID:16331276; IDA PMID:19127412; IDA PMID:20160041; 1 more
- FOXA2: involved in, IDA PMID:12124776; IDA PMID:20160041; TAS (has input SHH; has input LMX1A; has input LMX1B; has input MSX1; has input FERD3L) PMID:24431302; ISS (has input UniProtKB:B2RUS7; has input UniProtKB:Q61743); 1 more
- FOXA3: involved in, IDA PMID:12695546; IEA
- FOXC1: involved in, IMP PMID:14578375; IDA PMID:16449236; IMP PMID:16492674; IMP PMID:17210863; 7 more
- FOXC2 (forkhead box C2): involved in, IDA PMID:20956529; ISS
- FOXD2: involved in, IDA (has input PRKAR1A) PMID:12621056
- FOXD3: involved in, IDA PMID:11891324
- FOXF1: involved in, IMP (has input NCBI_Gene:25575) PMID:8626802
- FOXF2: acts upstream of or within, IDA PMID:8626802 | involved in, IMP (has input SFTPB) PMID:8626802
- FOXH1: involved in, IMP PMID:14671321; IDA PMID:9702198; IBA; IEA
- FOXI1: involved in, IDA PMID:19214237
- FOXJ1: involved in, IDA PMID:9096351
- FOXJ2: involved in, IDA (has input C4BPA) PMID:10777590
- FOXJ3: involved in, IDA (has input E2F1) PMID:22740631
- FOXK2: involved in, IDA (has input IL2) PMID:9065434
- FOXM1: involved in, IDA PMID:19160488; IMP PMID:20531406; NAS PMID:22391450
- FOXO1: involved in, IDA PMID:10871843; IDA PMID:12228231; IMP PMID:27577745; IEA
- FOXO3: acts upstream of or within, IDA PMID:14734530 | involved in, IDA PMID:10102273
- FOXO4: involved in, IDA (has input IGFBP1) PMID:11689711; IDA (part of regulation of cell cycle; part of cellular response to oxidative stress) PMID:15905404
- FOXP3: involved in, IMP PMID:19276356
- FOXR1: involved in, IDA PMID:34723967
- FSHB: involved in, NAS (has input NOTCH1) PMID:20613903
- FSTL3: involved in, IDA PMID:17868029
- FUBP3: acts upstream of or within, IDA PMID:8940183 | involved in, IDA PMID:8940189; IBA
- FZD1: involved in, IDA PMID:10557084; IDA PMID:14739301
- FZD4: involved in, IDA PMID:14688793; IDA PMID:15035989; IEA
- FZD5: involved in, IGI with UniProtKB:P31286 PMID:10906785; IDA PMID:12857724
- GABPA: acts upstream of or within, IDA PMID:9857059 | involved in, IDA (has input PSEN1) PMID:12750007; IDA PMID:22306510; IDA PMID:24501276; IEA
- GABPB1: acts upstream of or within, IDA PMID:9857059 | involved in, IBA
- GABPB2: acts upstream of or within, IDA PMID:9857059 | involved in, IBA
- GAL: involved in, IDA PMID:24517231
- GALR1: involved in, IDA PMID:24517231
- GALR2: involved in, IDA PMID:24517231
- GALR3: involved in, IDA PMID:24517231
- GATA1 (GATA binding protein 1): involved in, IDA PMID:12200364; IDA PMID:15920471; IMP (occurs in erythroid lineage cell; has input ENSEMBL:ENST00000252951) PMID:20133935; IDA PMID:2467208; 1 more
- GATA2: acts upstream of or within, IMP PMID:19242469; IGI with UniProtKB:P70662 PMID:19323994 | involved in, IDA PMID:15016828; IDA (has input ADH1A) PMID:16153155; IDA PMID:20206639; IDA (has input HMOX1; occurs in blood vessel endothelial cell) PMID:21788589; 2 more
- GATA3: acts upstream of or within, IDA PMID:2017177 | involved in, IDA PMID:19232384; IDA PMID:2017177; IDA PMID:20189993; IDA (has input GATA3) PMID:20484083; 4 more
- GATA4: involved in, IDA (has input UniProtKB:P41136) PMID:21330551; IDA (has input NPPA; has input NOS3) PMID:29325903; ISS; IBA; 2 more
- GATA5 (GATA binding protein 5): involved in, IDA PMID:14986113; ISS (has input NOS3; occurs in outflow tract; part of aortic valve morphogenesis); IBA; IEA
- GATA6: involved in, IDA PMID:19497978; IDA PMID:19666519; IBA; IEA
- GCM1: involved in, IDA PMID:15385555
- GDF2: involved in, IDA (has input ID1; has input ID2; has input IL6; has input CXCL8; has input SELE) PMID:19366699; IEA
- GDNF: involved in, IDA PMID:12358785
- GLI1: acts upstream of or within, IDA PMID:10693759; IDA PMID:9118802 | involved in, IDA PMID:12165851; IDA PMID:24076122
- GLI2: involved in, IDA PMID:12165851; IDA PMID:15994174; IDA PMID:16553965; IDA PMID:9557682; 1 more
- GLI3: involved in, IDA PMID:17000779; IMP PMID:18559511; IEA
- GLIS3: involved in, ISS; ISS PMID:14500813; ISS PMID:18263616
- GLMP: involved in, IMP PMID:18021396
- GPER1: involved in, IDA PMID:20551055; ISS; IEA
- GPS2: involved in, IDA PMID:19481530; IEA
- GREM1: involved in, IEA; ISS PMID:9660951
- GRHL1: involved in, IDA PMID:12175488; IMP PMID:29309642; IDA (has input GRHL1) PMID:35013237
- GRHL2: involved in, IDA PMID:23814079; IMP PMID:29309642; ISS; IEA
- GRHL3: involved in, IDA PMID:23685552
- GSX1: acts upstream of or within, IDA PMID:11731616 | involved in, IBA; IEA
- GTF2A1: involved in, IDA PMID:10022900
- GTF2A2: involved in, IDA PMID:10022900
- GTF2F1 (general transcription factor IIF subunit 1): involved in, IDA PMID:15351637; IMP PMID:8662660; IEA
- GTF2F2: involved in, IDA PMID:15351637
- GTF2I: involved in, IDA PMID:9334314
- H2AZ1 (H2A.Z variant histone 1): involved in, IMP PMID:19834540; IMP (part of cellular response to estradiol stimulus; has input CCND1) PMID:23637611
- HAND1: involved in, IDA PMID:11802795; IDA PMID:16043483
- HAND2: involved in, IDA PMID:15486975; IDA PMID:16280598; IDA (has input ID1; occurs in heart; happens during cellular response to stress) PMID:24161931; ISS; 1 more
- HAX1 (HCLS1 associated protein X-1): involved in, IMP PMID:23001182
- HCFC1: involved in, IDA PMID:20200153
- HCLS1: involved in, IMP PMID:23001182; IEA
- HDAC1: involved in, IDA PMID:16762839
- HDAC2: involved in, IMP PMID:19041327; IMP PMID:19372552
- HDAC3: involved in, IDA PMID:25190803
- HDAC4: involved in, IMP PMID:19071119; ISS
- HDAC5: involved in, IMP PMID:19071119
- HELZ2: involved in, IDA PMID:16239304
- HES6: involved in, IEA; ISS PMID:10851137
- HEY1: involved in, ISS; ISS (has input SOX9; part of aortic valve morphogenesis)
- HEYL (hes related family bHLH transcription factor with YRPW motif like): involved in, IDA PMID:21290414; IEA
- HGF: involved in, NAS PMID:22521434
- HHEX: involved in, IDA PMID:12655000; IMP PMID:20028982
- HIF1A: acts upstream of or within, IGI with SENP1 PMID:17981124 | involved in, IDA PMID:11573933; IDA (has input VEGFA; causally upstream of positive regulation of vascular endothelial growth factor signaling pathway) PMID:19071119; IMP (has input RGCC; part of cellular response to hypoxia) PMID:19652095; IDA (part of cellular response to hypoxia) PMID:22735262; 6 more
- HINFP: involved in, IMP PMID:18850719
- HIPK2: involved in, IMP (has input CDKN1A; part of DNA damage response, signal transduction by p53 class mediator) PMID:14647468; ISS; IBA; IEA
- HIVEP1: involved in, IDA PMID:17008448
- HJV (hemojuvelin BMP co-receptor): involved in, IDA (has input UniProtKB:Q9EQ21; occurs in liver) PMID:16604073; IDA (has input HAMP; occurs in liver; part of cellular response to BMP stimulus) PMID:18326817; ISS (has input HAMP; occurs in liver; occurs in liver; has input TFRC)
- HLF: involved in, IDA PMID:10073576; IDA PMID:8065331; IDA PMID:8164688; IDA PMID:8639829; 1 more
- HMGA2: involved in, IDA PMID:14645522; IDA PMID:18832382
- HMGB1: involved in, IDA PMID:19223331
- HMGB2: involved in, IDA PMID:19223331; IDA PMID:19965638
- HNF4A: acts upstream of or within, IDA PMID:7615825 | involved in, IMP (part of positive regulation of ornithine catabolic process) PMID:17827783; IMP PMID:30597922; IBA
- HNF4G: involved in, IDA (has input HAS2) PMID:23896584; IBA
- HNRNPD: involved in, ISS (has input TERT; causally upstream of positive regulation of telomere maintenance via telomerase)
- HNRNPU: involved in, IMP PMID:15711563; ISS; IBA; IEA
- HOXA1: involved in, IDA (has input CCND1) PMID:15665309
- HOXA10: involved in, IDA (has input CDX4) PMID:21471217
- HOXA5: involved in, IDA (has input TP53) PMID:10879542; IDA PMID:16756717
- HOXA7: involved in, IDA PMID:11435435
- HOXB1: involved in, IDA (has input NCBI_Gene:18424) PMID:9556594
- HOXB2: involved in, IDA (has input NCBI_Gene:18935) PMID:15289435
- HOXB3: involved in, IDA PMID:9556594
- HOXB4: involved in, IDA PMID:18932205; IBA
- HOXB7: involved in, IDA (has input FGF2) PMID:8756643
- HOXC10: involved in, IDA (has input LAMB2) PMID:10835276
- HOXC11: involved in, IDA (has input LCT) PMID:9582375
- HOXC4: involved in, IDA (has input IGH) PMID:15252056; IBA
- HOXD13: involved in, IMP PMID:24789103
- HOXD3: involved in, IDA (has input ITGB3) PMID:14610084
- HOXD4 (homeobox D4): involved in, IDA (has input HOXD9) PMID:1756725; IBA
- HOXD8: involved in, IDA PMID:1756725
- HRAS: involved in, IDA PMID:22065586; IDA PMID:23027131
- HSF1: acts upstream of or within, IDA PMID:10561509 | involved in, IDA PMID:10747973; IDA PMID:11514557; IDA PMID:12659875; IDA PMID:12665592; 10 more
- HSF2: acts upstream of or within, IDA PMID:10561509
- HSPA5: involved in, TAS (part of response to endoplasmic reticulum stress) PMID:14685163
- HTATIP2: acts upstream of or within, IDA PMID:10698937
- IER2 (immediate early response 2): involved in, IDA (has input ISYNA1) PMID:19584537
- IER5: involved in, IDA PMID:25816751
- IFI16: involved in, IDA PMID:11146555
- IFNB1: involved in, IDA (has input XAF1; part of cellular response to interferon-beta; has input XAF1; part of type I interferon-mediated signaling pathway) PMID:18035482
- IFNG: involved in, ISS (occurs in microglial cell; has input NOS2); ISS (occurs in bone marrow macrophage; has input NOS2; occurs in microglial cell; has input NOS2)
- IGF1: involved in, IDA PMID:16433617
- IHH: acts upstream of, ISS (part of smoothened signaling pathway)
- IKBKB: involved in, IDA PMID:23091055; IDA (has input OPA1) PMID:23453807; IBA
- IKBKG: involved in, IDA PMID:23091055
- IL10: involved in, IDA PMID:7749983; IEA
- IL11: acts upstream of or within, IDA PMID:7508917
- IL13: involved in, IGI with CD40LG (has input AICDA; occurs in B cell; part of interleukin-13-mediated signaling pathway) PMID:12574355
- IL17A: acts upstream of or within, IDA PMID:16982811
- IL18: involved in, IDA (has input THBS1) PMID:24615654
- IL26: involved in, IDA PMID:18483078
- IL33: involved in, IEA; ISS PMID:19841166
- IL4: involved in, IGI with PTPRC, CD40LG, STAT6 (has input AICDA; occurs in B cell; part of interleukin-4-mediated signaling pathway) PMID:12574355; ISS
- IL4I1: acts upstream of, IDA PMID:32818467
- IL6 (interleukin 6): acts upstream of or within, IDA PMID:7508917 | involved in, IDA (occurs in liver; has input HAMP) PMID:16946298; IDA PMID:17324931; IDA PMID:7749983; ISS (has input HAMP; part of interleukin-6-mediated signaling pathway); 1 more
- ING3: involved in, NAS PMID:14966270
- INHBA: involved in, IDA PMID:12702211; IDA PMID:21281489; IEA
- INO80: involved in, IMP PMID:20687897
- IRF1: involved in, IMP PMID:15509808; IMP PMID:32385160; ISS; IEA
- IRF2 (interferon regulatory factor 2): involved in, IMP PMID:9540062; IEA
- IRF2BPL: involved in, IDA (has input GNRH1) PMID:17627301
- IRF3: involved in, IMP (has input NCBI_Gene:15977) PMID:17560375; IDA (has input ISG15) PMID:8524823; IDA (has input IFNG) PMID:9660935; IEA

GO term: positive regulation of transcription by RNA polymerase II
Any process that activates or increases the frequency, rate or extent of transcription from an RNA polymerase II promoter.
Identifier: GO:0045944
Synonyms: activation of transcription from RNA polymerase II promoter; positive regulation of transcription from Pol II promoter; positive regulation of transcription from RNA polymerase II promoter; stimulation of transcription from RNA polymerase II promoter; up regulation of transcription from RNA polymerase II promoter; up-regulation of transcription from RNA polymerase II promoter
Parent terms: is a regulation of transcription by RNA polymerase II; is a positive regulation of DNA-templated transcription
Regulates: positively regulates transcription by RNA polymerase II
Child terms with annotated genes: carbon catabolite activation of transcription from RNA polymerase II promoter (1); positive regulation of transcription of Notch receptor target (6); positive regulation of transcription elongation by RNA polymerase II (55); positive regulation of transcription initiation by RNA polymerase II (61); positive regulation of snRNA transcription by RNA polymerase II (9)
